Organism: Homo sapiens
Source: DisGeNET, all sources
Class: Disease or Syndrome

Score below 0.1, mostly text-mined (17):
GRIA3, GRM3, ADK, ADORA1, ADORA2A, BCL2, BDNF, HMGB1, IFNAR1, IFNG, MMP9, SCN1A, SLC1A2, SOX2, CDR3, NES, TLR9

Disease: Rasmussen subacute encephalitis
UMLS: C2930868
